Gene list: regulation of glutamate metabolic process (GO:2000211)
Species: Drosophila melanogaster
Database: FlyEnrichr library GO Biological Process GeneRIF
Set type: genes linked to the term through PubMed papers that mention both

Genes (13):
- Ir76b (Ionotropic receptor 76b)
- mnd (minidiscs)
- ICA69 (Islet cell autoantigen 69 kDa)
- Rab2 (Rab2)
- Gr64f (Gustatory receptor 64f)
- cac (cacophony)
- VGlut (Vesicular glutamate transporter)
- mah (mahogany)
- Akh (Adipokinetic hormone)
- ppk29 (pickpocket 29)
- dlg1 (discs large 1)
- Ir25a (Ionotropic receptor 25a)
- mir-bft (bereft)
